Organism: Drosophila melanogaster
Source: Gene Ontology annotations
Aspect: cellular component
Evidence codes: ISS sequence or structural similarity

Genes annotated directly (1):
- CG1824 (uncharacterized protein): part of, ISS

GO term: mitochondrial ATP-gated potassium channel complex
A protein-containing complex that is capable of the ATP-dependent diffusion of a potassium ion across the mitochondrial inner membrane.
Identifier: GO:0062157
Parent terms: is a potassium channel complex
